agammaglobulinemia 7
Rattus norvegicus, Rat Genome Database disease ontology annotations

An agammaglobulinemia that has material basis in homozygous mutation in the PIK3R1 gene on chromosome 5q13.

Identifier: DOID:0081139
Synonyms: Agammaglobulinemia 7, Autosomal Recessive; AGAMMAGLOBULINEMIA, AUTOSOMAL RECESSIVE, DUE TO PIK3R1 DEFECT; AGM7
Parent terms: is a autosomal recessive disease; is a agammaglobulinemia
Evidence codes: ISO sequence orthology

Genes annotated directly (1):
- Pik3r1 (phosphoinositide-3-kinase regulatory subunit 1): ISO from OMIM; ISO from ClinVar PMID:10768093
